# Verrucous carcinoma

Organism: Homo sapiens
Source: DisGeNET, all sources
Class: Neoplastic Process

Score below 0.1, mostly text-mined (49):
- TP53 (tumor protein p53)
- CDKN2A (cyclin dependent kinase inhibitor 2A)
- H3P10 (H3 histone pseudogene 10)
- CCND1 (cyclin D1)
- BCL2 (BCL2 apoptosis regulator)
- CDH1 (cadherin 1)
- CDK6 (cyclin dependent kinase 6)
- EGFR (epidermal growth factor receptor)
- ERBB2 (erb-b2 receptor tyrosine kinase 2)
- IFI27 (interferon alpha inducible protein 27)
- KRT5 (keratin 5)
- MCM2 (minichromosome maintenance complex component 2)
- MCM7 (minichromosome maintenance complex component 7)
- MDM2 (MDM2 proto-oncogene)
- MGMT (O-6-methylguanine-DNA methyltransferase)
- MKI67 (marker of proliferation Ki-67)
- MMP1 (matrix metallopeptidase 1)
- NOTCH4 (notch receptor 4)
- MAPK1 (mitogen-activated protein kinase 1)
- PSMD9 (proteasome 26S subunit, non-ATPase 9)
- PTEN (phosphatase and tensin homolog)
- RAF1 (Raf-1 proto-oncogene, serine/threonine kinase)
- RNASE3 (ribonuclease A family member 3)
- RPE65 (retinoid isomerohydrolase RPE65)
- SLC2A1 (solute carrier family 2 member 1)
- SPRR3 (small proline rich protein 3)
- TGFA (transforming growth factor alpha)
- UVRAG (UV radiation resistance associated)
- TP63 (tumor protein p63)
- SOCS1 (suppressor of cytokine signaling 1)
- ZNRD2 (zinc ribbon domain containing 2)
- DCTN6 (dynactin subunit 6)
- HPSE (heparanase)
- CKAP4 (cytoskeleton associated protein 4)
- RASSF1 (Ras association domain family member 1)
- LRIG1 (leucine rich repeats and immunoglobulin like domains 1)
- TMED7 (transmembrane p24 trafficking protein 7)
- MMP26 (matrix metallopeptidase 26)
- MIB1 (MIB E3 ubiquitin protein ligase 1)
- HCCAT5 (hepatocellular carcinoma associated transcript 5)
- TICAM2 (TIR domain containing adaptor molecule 2)
- MIR125A (microRNA 125a)
- MIR195 (microRNA 195)
- MIR19A (microRNA 19a)
- MIR203A (microRNA 203a)
- MIR21 (microRNA 21)
- MIR31 (microRNA 31)
- TMED7-TICAM2 (TMED7-TICAM2 readthrough)
- H3P23 (H3 histone pseudogene 23)

UMLS: C0206706
